pancreatic acinar hypoplasia
Mus musculus, Mouse Genome Informatics, Mammalian Phenotype annotations of single-gene genotypes

decrease in the number of normal cells in normal arrangement in the pancreatic acinus, typically resulting in decreased size; in this context, normal cells are meant to include different cell types such as pancreatic acinar cells and pancreatic centro-acinar cells

Identifier: MP:0009154
Synonyms: hypoplastic pancreatic acinus
Parent terms: is a abnormal pancreatic acinus morphology

Genes whose perturbation gives this phenotype (5):
- epi (exocrine pancreatic insufficiency): epi/? PMID:64119
- Hnf1b (HNF1 homeobox B): Hnf1b<tm2Ics>/Hnf1b<+> PMID:33527355
- Pgm3 (phosphoglucomutase 3): Pgm3<Gt(W037B08)Wrst>/Pgm3<mld1> PMID:17548465
- Rhbdf1 (rhomboid 5 homolog 1): Rhbdf1<tm1.1Mfm>/Rhbdf1<tm1.1Mfm> PMID:23969955
- Sec23b (SEC23 homolog B, COPII coat complex component): Sec23b<Gt(AD0407)Wtsi>/Sec23b<Gt(AD0407)Wtsi> PMID:22745161
